# infantile liver failure syndrome

Organism: Homo sapiens
Source: Alliance of Genome Resources disease annotations
Evidence codes: IAGP association of genotype and phenotype

A syndrome that is characterized by acute liver failure, that occurs in the first year of life, which manifests with failure to thrive, hypotonia, moderate global developmental delay, seizures, abnormal liver function tests, microcytic anemia and elevated serum lactate.

Associated genes (3):
- NBAS (NBAS subunit of NRZ tethering complex): implicated, IAGP
- RINT1 (RAD50 interactor 1): implicated, IAGP
- TRMU (tRNA mitochondrial 2-thiouridylase): implicated, IAGP PMID:19732863

Further genes annotated to more specific terms (1):
- LARS1 (leucyl-tRNA synthetase 1)

Identifier: DOID:0080716
Parent terms: is a syndrome; is a Acute Liver Failure
Child terms with annotated genes: infantile liver failure syndrome 1 (1)
